Organism: Canis lupus familiaris
Source: Gene Ontology annotations
Aspect: biological process
Evidence codes: IEA electronic annotation

Genes annotated directly: involved in, IEA (4):
ACKR5, PADI2, SH2B3, SLIT3

GO term: negative regulation of chemokine-mediated signaling pathway
Any process that decreases the rate, frequency or extent of a chemokine-mediated signaling pathway.
Identifier: GO:0070100
Synonyms: negative regulation of chemokine-mediated signalling pathway
Parent terms: is a negative regulation of cytokine-mediated signaling pathway; is a negative regulation of G protein-coupled receptor signaling pathway; is a regulation of chemokine-mediated signaling pathway
Regulates: negatively regulates chemokine-mediated signaling pathway
